NOL4L-DT
Homo sapiens, Enrichr library lncHUB lncRNA Co-Expression

Set type: genes whose expression correlates most with the named gene across public RNA-seq samples
Resource: https://amp.pharm.mssm.edu/lnchub/

Genes (100):
ABHD8, AGBL5, AKAP8L, AMN1, ARHGAP39, BANF1, BBLN, BCAM, C19orf81, CATSPERH, CRABP1, CTXN1, DCAF15, DDA1, DOK5, DOK7, DRD4, DYRK1B, FAM171A2, FAM90A1, FCHO1, FOLR1, FOXO6, FRS3, GARIN5A,
GPR27, HOXC4, HOXD3, HOXD4, IFT122, IQCN, IQSEC3, IRF2BPL, ISYNA1, KCNK15, LDOC1, LEMD1, LIN37, LKAAEAR1, MAFA, MAP1S, MAPK15, MBD3L1, MED25, MED26, MEIS1, MMP10, NBDY, NDUFB7, NDUFS8,
NOL4L, NR2F6, NRSN2, NXNL2, NXPH4, OR52E2, OTUB1, P4HTM, PGLS, POLR2I, PRAF2, PRRT3, PSENEN, PTGDS, RBM38, REC8, RFX1, RFXANK, RHBDD2, RSPO1, SMKR1, SOX12, SPON1, SSBP3, SSBP4,
ST6GALNAC5, TBCB, TCEA2, TECR, THAP8, TMEM39B, TNNI3, TRIR, UNC5A, WDR83OS, WT1, YIPF2, ZBTB46, ZFHX2, ZFP92, ZFPL1, ZMYM3, ZNF414, ZNF467, ZNF503, ZNF579, ZNF580, ZNF709, ZNF837, ZSCAN1
